response to pain
Danio rerio, Gene Ontology annotations

Any process that results in a change in state or activity of a cell or an organism (in terms of movement, secretion, enzyme production, gene expression, etc.) as a result of a pain stimulus. Pain stimuli cause activation of nociceptors, peripheral receptors for pain, include receptors which are sensitive to painful mechanical stimuli, extreme heat or cold, and chemical stimuli.

Identifier: GO:0048265
Synonyms: physiological response to pain
Parent terms: is a multicellular organismal response to stress
Aspect: biological process
Evidence codes: ISS sequence or structural similarity

Genes annotated directly (1):
- tmem45b (transmembrane protein 45B): involved in, ISS
